Organism: Homo sapiens
Source: DrugCentral

Targets (5):
- COMT (catechol-O-methyltransferase): pIC50 4.85; enzyme
- MMP1 (matrix metallopeptidase 1): pIC50 4.89; enzyme
- MMP9 (matrix metallopeptidase 9): pIC50 4.72; enzyme
- PTGS2 (prostaglandin-endoperoxide synthase 2): pIC50 5.05; enzyme
- MMP2 (matrix metallopeptidase 2): pIC50 4.49; enzyme

Compound: cefotetan
